regulation of myoblast differentiation
Rattus norvegicus, Gene Ontology annotations

Any process that modulates the frequency, rate or extent of myoblast differentiation. A myoblast is a mononucleate cell type that, by fusion with other myoblasts, gives rise to the myotubes that eventually develop into skeletal muscle fibers.

Identifier: GO:0045661
Parent terms: is a regulation of cell differentiation
Regulates: regulates myoblast differentiation
Child terms with annotated genes: negative regulation of myoblast differentiation (32); positive regulation of myoblast differentiation (33); regulation of cardiac muscle cell myoblast differentiation (1)
Aspect: biological process
Evidence codes: IBA biological aspect of ancestor; ISO sequence orthology; ISS sequence or structural similarity

Genes annotated directly (6):
- Capn3 (calpain 3): involved in, ISO
- Flot2 (flotillin 2): involved in, IBA; ISO
- Klhl41 (kelch-like family member 41): involved in, ISS; IBA; ISO
- Myocd (myocardin): acts upstream of or within, ISO
- Trip4 (thyroid hormone receptor interactor 4): involved in, ISO
- Zfp36l1 (zinc finger protein 36, C3H type-like 1): involved in, ISS; ISO

Shown not to apply (1):
- Cd53 (Cd53 molecule): involved in, ISO

Further genes annotated to more specific terms (62):
Akirin1, Ankrd2, Bmp4, Boc, Btg1, Ccl17, Ccl9, Cmtm5, Csrp3, Cxcl10, Cxcl14, Cxcl9, Ddit3, Dll1, Eid2b, Flt3lg, Gdf3, Hif1an, Hmgb1, Id3, Igfbp3, Il18, Il36g, Ilk, Kat5,
Lrrc8a, Map3k5, Mapk14, Mbnl3, Mef2c, Mir199a2, Mkx, Mos, Mstn, Mustn1, Myf5, Myf6, Myod1, Myog, Neu2, Nmrk2, Notch1, Nr2c2, Pik3r1, Plcb1, Ppard, Prickle1, Ranbp3l, Ripor2, Smyd1,
Sostdc1, Sox4, Sox8, Sox9, Sra1, Tbx3, Tgfb1, Tmem182, Tnf, Tnfsf14, Xkr8, Zfhx3
